Transcription factor: ZNF620 (zinc finger protein 620)
Species: Homo sapiens
Database: ChEA3 tissue library, skin
Content: genes co-expressed with the factor in samples of this tissue

Co-expressed genes (300):
CTD-2521M24.4, NLRP12, ATP1A4, SPIB, HAMP, CEACAM22P, MYT1L, SLC26A8, IZUMO2, FRRS1L, TCF23, MRPS17P1, ZNF556, TMEM266, AC110926.4, CCDC198, TMEM105, SCIMP, DRAXIN, NPFFR1, ZNF713, SMIM31, RPS6P20, CTRC, BEND2,
RP11-586D19.1, RHBG, SVOP, CYP3A43, STMND1, CYP1A2, PSPN, MAST1, ACOXL, CHST6, MEFV, CATSPERG, BCL2L15, AC016712.1, MORN3, PRR19, AP006285.1, AP006285.2, FCRL2, NCMAP, RBM22P2, ZNF835, CRX, ZBTB8B, KCNG4,
C5AR2, LINC03042, ABHD1, CHRNA7, DAND5, PDE4C, CLNK, PDZD7, RP11-307A17.2, PDCD6IPP2, HMGB1P39, SULT2A1, USHBP1, OLA1P2, PTCHD1, SAG, ADGRD2, RP11-77H9.1, BNIP3P28, LRRD1, RP11-566K19.12, AC111200.2, MSANTD1, RP11-809N15.3, SLC36A2,
FCAR, DGKB, ZNF382, CA5A, KCTD19, YWHAQP5, SRARP, CFAP97D1, WDR31, GFI1B, TERB1, HMGB1P8, SPMIP5, RIMKLA, RP11-229P13.2, DHODH, TMEM213, CTC-281F24.3, DIRAS2, DNAJC5B, RP11-58E21.1, FFAR4, CABP4, ADAM29, SLC19A4P,
RP11-346I3.2, ASB18, SLC13A5, ZNF554, TLCD3B, POLN, HCAR1, LILRA2, ELOCP33, KCNK3, ACBD7, DACT3, TRIM73, RSPH10B2, GP2, CMB9-22P13.1, LGSN, CDC20B, WNT9B, PLEKHD1, PRAM1, GEMIN6, SLC52A1, ZNF385C, RP11-624J6.2,
VSIG1, F2RL3, ZIM3, ZNF674, IL12RB1, TTC16, AC156455.2, TSLIG3C, MOBP, TPTE2P2, ZNF665, VENTX, RP11-804M7.1, WDR97, AC073065.3, RP11-270M14.1, TMEM236, FAM9B, PTGES3L, AMD1P4, CFAP74, OR51E2, IZUMO1, RP11-15G8.1, SLC28A2,
C2orf92, RP5-961K14.2, CD22, ST18, ANKRD62, MTCO1P25, ZIK1P1, FUT9, TMEM130, ZNF969P, KLB, ATCAY, BNIP3P37, XKR5, RP4-701O16.5, AL354828.2, ADGRG2, PPP5D1P, CDH17, SLC19A3, LDHBP1, LRMDA, ZNF90, CRIPTO3, FBXW10,
C5AR1, TMEM145, RP11-169L17.3, CHRNB4, NR5A2, AARD, Z97634.3, SWSAP1, CIBAR1P2, CASP16P, RASGRP3, SNTG1, ZNF716, CEP76, FBXL18, IYD, SIGLEC11, RP11-231P20.2, MKRN9P, SLC11A1, SYT5, TMEM78, ZNF843, ARL11, PDE6B,
AGXT, TMPRSS11BNL, TLR10, BCL2L14, RP1-217P22.2, RP11-339B9.1, RP11-124D2.7, RP11-570L14.1, RP11-1016B18.1, INGX, ONECUT3, NAP1L6P, AC009967.3, PRND, RP11-617J18.1, ZNF829, OTUD6A, KIF6, FAM227A, MRLN, RP11-820K3.3, ZNF383, HRH4, RP11-648O15.1, ACTG1P9,
CTCFL, SPACA6, RP11-44F14.1, CDH7, KIR3DX1, TAS2R4, FRMPD3, NUGGC, PRR27, CTB-134H23.3, RP11-551L14.4, FLJ42102, SPIRE2, NOS2P3, KCNA7, SCN3B, ZNF793, RP11-52B19.10, KRTAP9-6, SLC5A5, C8orf34, FAM9C, C2orf81, VENTXP4, PABIR3,
RP11-153I24.5, EXD1, PNLIPP1, AGBL4, CDH18, WDR17, STRC, ZNF169, AC019109.1, RP11-333E13.4, CFAP92, MYCBPAP, CACNG8, ZNF396, MTND4P30, HAP1, HSCB, ACSL6, AC092933.4, ZKSCAN3, CYP17A1, ZNF283, SYP, DFFB, SH2D6,
MDS2, NIM1K, RP13-198D9.4, ZFR2, FAM153CP, C1orf167, CREG2, NMNAT1, SEPTIN14, CATIP, ZNF785, ZNF774, LRRC74B, RP5-1000K24.2, RP11-515E23.1, NYAP2, AGMAT, AP4S1, ANXA13, AC010886.2, LILRB1, IAPP, ZNF660, SCN11A, GRM6
